# GOBP_REGULATION_OF_SUBSTRATE_ADHESION_DEPENDENT_CELL_SPREADING

Organism: Homo sapiens
Source: MSigDB 2026.2.Hs, GO biological process

regulation of substrate adhesion-dependent cell spreading

Members (58):
S100A10, TESK1, CALR, DMTN, RAC1, MELTF, PKP2, HAS2, SPRY4, CDC42, DAB2, AP1AR, DOCK1, RAC3, FLNA, FBLN1, GSK3A, MYADM, WASHC2C, FGG, CSPG5, CORO1C, RREB1, POSTN, FGB,
ITGB1BP1, APOA1, RCC2, CARMIL1, HPSE, EFNA5, ACTN4, C1QBP, MDK, FERMT2, OLFM4, ABL1, ILK, CIB1, TRIOBP, CRKL, PTK2, ARHGEF7, P4HB, GBP1, DOCK5, KANK1, GSK3B, TACSTD2, MYOC,
CRK, HTN1, CASS4, NRP1, FGA, UNC13D, NEDD9, PDPN

Exact source: GO:1900024
